Gene set: SWI/SNF-related complex
Species: Homo sapiens
Database: Harmonizome dataset CORUM Protein Complexes
Link: http://mips.helmholtz-muenchen.de/genre/proj/corum/complexdetails.html?id=5175
Set type: protein complex
Association: protein-protein complex associations from curated complexes
Measurement: association by literature curation

Genes (7):
SMARCC1, HDAC2, SMARCA2, SMARCB1, SIN3A, SMARCE1, MECP2
